D-247MG
Homo sapiens, Harmonizome dataset Sanger Dependency Map Cancer Cell Line Proteomics

Link: https://cellmodelpassports.sanger.ac.uk/passports/SIDM00622
Set type: cell line
Association: gene-cell line associations by differential expression of genes across cell lines
Measurement: protein expression by mass spectrometry

Higher abundance (99):
RPL27A PLBD2 HIP1 PPP1R12C RAB11FIP1 SMPD1 ALB IFRD1 RPL13 GOLGA4 MARK3 PTGS2 GRB10 TBXAS1 NDC1 GBA1 SDCBP ABCF2 RAB31 STEAP3 SACK1F WWP2 MAOA PRPF38B CD59
PURB SLC12A9 LRP1 TTC5 LRRC17 PPP1R18 TNFRSF10B NEK5 C2CD2 ITIH3 RAB27B SYNC PTX3 ERCC1 GLB1 SOD2 CDCP1 TOR1B STX12 YTHDC1 ITIH2 MLPH AVL9 ATP6V0D1 IRAK1
RSRC2 HTRA1 CALU MVP RNF185 PLEKHF2 NHERF2 RPL6 RABEPK P4HTM DCBLD2 HPCAL1 TTYH3 GOPC RPS27L SQSTM1 STARD3NL HEXB TMEM132A NAMPT SLC20A1 ROCK1 BAZ2A SPTBN2 ATP2C1
ARHGEF12 CDH26 VCAN PRKAR2B VPS41 ACP2 ATP6V1D SERPINE1 TOR1A ITGA2 CD63 TMEM106B SLC12A4 BOD1L1 RPP38 DOCK7 TPP1 NDUFB2 MSRA AGTRAP EXOC7 BRI3 TMEM120A PLAUR

Lower abundance (99):
DDX41, SCAF8, OARD1, NGDN, RHOB, ARFGEF1, PGK2, HSD17B8, POLR3C, XXYLT1, CTDSPL2, ARPIN, IPO5, LRRC57, MPHOSPH6, TOX4, CDC40, CHD1L, KIF1C, MIER1, NOLC1, QTRT1, RBBP6, ZC3H18, RCC1,
LMNB1, SORBS1, PDCD2, TERF2, CDK5RAP1, COG7, WBP11, SF3A3, PRKDC, EMID1, YTHDF1, RBM25, PSAT1, FADS2, DHRS7B, RAI1, AKAP1, RMI2, RANGRF, BKGD, URI1, ARID2, NOL10, TBC1D4, DDI2,
ISG15, ZMYM3, RNF5, RGS10, THOC7, DNAJC11, SIPA1L3, RWDD4, KIAA1143, POLR2H, NUP54, PSMG1, WFIKKN2, BCCIP, CCDC51, PPAN, MCAM, SF3B1, KAT8, AURKB, MED9, MRPS11, LRRC4B, CRACR2B, PIN4,
SRFBP1, ACYP2, KAT7, RBM34, PDE3A, BDH1, PPP1R21, SUMO1, TRABD, BOP1, GMEB2, RAP2C, TSC22D2, MYADM, CSTF2T, INTS3, HAUS4, METTL1, MAP4K4, PAAF1, CWC15, UTP3, NKRF, SLC16A1
